delta beta-thalassemia
Caenorhabditis elegans, Alliance of Genome Resources disease annotations

A beta thalassemia that is characterized by decreased or absent synthesis of both the delta- and beta-globin chains, which leads to a compensatory increase in fetal gamma-chain synthesis. This disorder results in a microcytic anemia that is clinically mild.

Identifier: DOID:0080773
Synonyms: delta/beta thalessemia; DELTA-PLUS-THALASSEMIA
Parent terms: is a autosomal dominant disease; is a beta thalassemia; is a Delta-Thalassemia
Evidence codes: IEA electronic annotation

Associated genes (2):
- glb-14 (Globin domain-containing protein): implicated via orthology, IEA based on HBB (Hsa), HBG1 (Hsa), HBG2 (Hsa)
- glb-34 (Globin domain-containing protein): implicated via orthology, IEA based on HBB (Hsa), HBG1 (Hsa), HBG2 (Hsa)
